Relations of Homo sapiens NBPF12 in curated interaction databases, through Pathway Commons

NBPF12 interacts with NEK4 (IntAct/BioGRID) [PMID 25798074]; UBC (BioGRID) [PMID 23314748].